microRNA set: endoplasmic reticulum quality control compartment (GO:0044322)
Species: Rattus norvegicus
Database: miEAA, GO Annotations indirect mature

microRNAs (1):
- rno-miR-17-5p
